Organism: Mus musculus
Source: miEAA, miRTarBase mature

microRNAs (36):
- mmu-miR-10a-5p
- mmu-miR-10b-5p
- mmu-miR-1195
- mmu-miR-1199-5p
- mmu-miR-129-5p
- mmu-miR-139-5p
- mmu-miR-186-5p
- mmu-miR-1941-5p
- mmu-miR-1946a
- mmu-miR-290a-5p
- mmu-miR-291a-5p
- mmu-miR-291b-5p
- mmu-miR-292a-5p
- mmu-miR-3082-5p
- mmu-miR-3086-5p
- mmu-miR-3089-5p
- mmu-miR-30b-5p
- mmu-miR-3102-5p
- mmu-miR-323-5p
- mmu-miR-339-5p
- mmu-miR-3473d
- mmu-miR-384-3p
- mmu-miR-450b-5p
- mmu-miR-466q
- mmu-miR-5126
- mmu-miR-539-5p
- mmu-miR-541-5p
- mmu-miR-674-5p
- mmu-miR-706
- mmu-miR-709
- mmu-miR-743a-3p
- mmu-miR-743b-3p
- mmu-miR-759
- mmu-miR-804
- mmu-miR-876-5p
- mmu-miR-883b-5p

microRNA set: Bach2
